MP_ABNORMAL_VENTRAL_COMMISSURE_MORPHOLOGY
Mus musculus, MSigDB 2026.2.Mm, Mammalian Phenotype Ontology

any structural anomaly of the fiber tracts that connect the ventral region of the two cerebral hemispheres and span the longitudinal fissure, including the anterior and the habenular commissures

Exact source: MP:0008220

Members (56):
- Sema3f (sema domain, immunoglobulin domain (Ig), short basic domain, secreted, (semaphorin) 3F)
- Nrp2 (neuropilin 2)
- Svbp (small vasohibin binding protein)
- 2310061I04Rik (RIKEN cDNA 2310061I04 gene)
- Hesx1 (homeobox gene expressed in ES cells)
- Ppp4c (protein phosphatase 4, catalytic subunit)
- Sema3b (sema domain, immunoglobulin domain (Ig), short basic domain, secreted, (semaphorin) 3B)
- Tubb2b (tubulin, beta 2B class IIB)
- Nfix (nuclear factor I/X)
- Kifbp (kinesin family binding protein)
- Mycbp2 (MYC binding protein 2, E3 ubiquitin protein ligase)
- Epha4 (Eph receptor A4)
- Ephb2 (Eph receptor B2)
- Efnb2 (ephrin B2)
- Ndst1 (N-deacetylase/N-sulfotransferase (heparan glucosaminyl) 1)
- Ppm1l (protein phosphatase 1 (formerly 2C)-like)
- Tsku (tsukushi, small leucine rich proteoglycan)
- Marcks (myristoylated alanine rich protein kinase C substrate)
- Ephb1 (Eph receptor B1)
- Nr2e1 (nuclear receptor subfamily 2, group E, member 1)
- Magee2 (MAGE family member E2)
- Arhgap5 (Rho GTPase activating protein 5)
- Klf7 (Kruppel-like transcription factor 7 (ubiquitous))
- Itpr3 (inositol 1,4,5-triphosphate receptor 3)
- Nr2f1 (nuclear receptor subfamily 2, group F, member 1)
- Ebf1 (early B cell factor 1)
- Cables1 (CDK5 and Abl enzyme substrate 1)
- Fezf2 (Fez family zinc finger 2)
- Fscn1 (fascin actin-bundling protein 1)
- Plxna4 (plexin A4)
- Fzd3 (frizzled class receptor 3)
- Shtn1 (shootin 1)
- Ntn1 (netrin 1)
- Draxin (dorsal inhibitory axon guidance protein)
- Taok2 (TAO kinase 2)
- Htt (huntingtin)
- Mapk8ip3 (mitogen-activated protein kinase 8 interacting protein 3)
- Arhgap35 (Rho GTPase activating protein 35)
- Celsr3 (cadherin, EGF LAG seven-pass G-type receptor 3)
- Tbr1 (T-box brain transcription factor 1)
- Tubb3 (tubulin, beta 3 class III)
- Tubg1 (tubulin, gamma 1)
- Elp2 (elongator acetyltransferase complex subunit 2)
- App (amyloid beta precursor protein)
- Tmem67 (transmembrane protein 67)
- Zg16 (zymogen granule protein 16)
- Map3k12 (mitogen-activated protein kinase kinase kinase 12)
- Vax1 (ventral anterior homeobox 1)
- Eml1 (echinoderm microtubule associated protein like 1)
- Bhlhe22 (basic helix-loop-helix family, member e22)
- Gli3 (GLI-Kruppel family member GLI3)
- Fbxo45 (F-box protein 45)
- Arfgef1 (ARF guanine nucleotide exchange factor 1)
- Emx2 (empty spiracles homeobox 2)
- Hirip3 (HIRA interacting protein 3)
- Itsn1 (intersectin 1 (SH3 domain protein 1A))
